trachea connective tissue
Mus musculus, Alliance of Genome Resources curated wild-type expression

Identifier: EMAPA:35876
Parent terms: is a respiratory system connective tissue; part of trachea
Child terms with annotated genes: trachea cartilage (34); trachea non-cartilage connective tissue (9)
Aspect: anatomical structure

Genes expressed here (4):
- Axl (AXL receptor tyrosine kinase): (TS28, knock-in reporter)
- Foxj1 (forkhead box J1): (TS28, immunohistochemistry) PMID:21681751
- Muc5ac (mucin 5, subtypes A and C, tracheobronchial/gastric): (TS28, immunohistochemistry) PMID:21681751
- Scgb1a1 (secretoglobin, family 1A, member 1): (TS28, immunohistochemistry) PMID:21681751

Further genes annotated to more specific terms (40):
Ackr4 Acvrl1 Adamts5 Adgrb2 Adgrg6 Adipor2 Anxa5 Cacng4 Ceacam1 Celsr2 Cep164 Chst3 Clca2 Dmp1 Edil3 Efemp2 Foxf1 Fzd1 Fzd8 Gabbr1 Gsk3b Lamb1 Lamb3 Lmbr1l Mapkapk2
Mepe Mmp16 Mtmr1 Mtmr2 Pkd1 Ppm1f Runx1 Scgb3a1 Scgb3a2 Sema6c Slc40a1 Slc9a6 Snai1 Sstr1 Tgfbr1
